Organism: Homo sapiens
Source: GenCC gene-disease validity submissions

Genes (1):
- HECTD4 (HECT domain E3 ubiquitin protein ligase 4): limited (autosomal recessive, Ambry Genetics); strong (autosomal recessive, Labcorp Genetics (formerly Invitae)) PMID:36401616; moderate (autosomal recessive, G2P) PMID:36401616; moderate (autosomal recessive, Broad Center for Mendelian Genomics) PMID:36401616; 2 more

Disease: neurodevelopmental disorder with seizures, spasticity, and complete or partial agenesis of the corpus callosum
Identifier: MONDO:0859516
